Organism: Xenopus laevis
Source: Alliance of Genome Resources disease annotations
Evidence codes: IEA electronic annotation

Associated genes (2):
- rnaseh1.L (ribonuclease H1 L homeolog): implicated via orthology, IEA based on RNASEH1 (Hsa)
- rnaseh1.S (ribonuclease H1 S homeolog): implicated via orthology, IEA based on RNASEH1 (Hsa)

Disease: autosomal recessive progressive external ophthalmoplegia with mitochondrial DNA deletions 2
A chronic progressive external ophthalmoplegia characterized by adult onset of progressive external ophthalmoplegia, exercise intolerance, muscle weakness, and signs and symptoms of spinocerebellar ataxia that has material basis in homozygous or compound heterozygous mutation in the RNASEH1 gene on chromosome 2p25.3.
Identifier: DOID:0111515
Synonyms: adult-onset chronic progressive external ophthalmoplegia with mitochondrial myopathy; adult-onset CPEO with mitochondrial myopathy; autosomal recessive progressive external ophthalmoplegia 2; PEOB2; RNASEH1-RELATED CONDITION
Parent terms: is a Progressive External Ophthalmoplegia with Mitochondrial DNA Deletions, Autosomal Recessive
